Organism: Homo sapiens
Source: miEAA, GO Annotations mature

microRNAs (3):
hsa-miR-92a-3p, hsa-miR-144-3p, hsa-miR-657

microRNA set: positive regulation of interleukin-6 production (GO:0032755)
